Organism: Homo sapiens
Source: Harmonizome dataset GWAS Catalog SNP-Phenotype Associations
Set type: phenotype
Association: gene-phenotype associations by manual GWAS curation
Measurement: genetic association by data aggregation from genome-wide association and other genetic association studies

Genes (10):
NRXN1, HAPSTR1, ZNF827, SAP30L-AS1, HSP90AA1, TMEM132D, STARD13, BIRC5, WDR64, MOV10L1

Gene set: Behavioural disinhibition (generation interaction)
Link: https://www.ebi.ac.uk/gwas/search?query=Behavioural disinhibition (generation interaction)
